Organism: Homo sapiens
Source: Harmonizome dataset DisGeNET Gene-Disease Associations
Set type: disease
Association: gene-disease associations curated from genetic association studies
Measurement: genetic association by data aggregation from genome-wide association and other genetic association studies

Genes (32):
- BMPER (BMP binding endothelial regulator)
- CFAP410 (cilia and flagella associated protein 410)
- COL11A1 (collagen type XI alpha 1 chain)
- COL11A2 (collagen type XI alpha 2 chain)
- CRMP1 (collapsin response mediator protein 1)
- CSPP1 (centrosome and spindle pole associated protein 1)
- DDR2 (discoidin domain receptor tyrosine kinase 2)
- DYNC2H1 (dynein cytoplasmic 2 heavy chain 1)
- DYNC2LI1 (dynein cytoplasmic 2 light intermediate chain 1)
- EVC (EvC ciliary complex subunit 1)
- FAM20C (FAM20C golgi associated secretory pathway kinase)
- FLNB (filamin B)
- GBA1 (glucosylceramidase beta 1)
- GNE (glucosamine (UDP-N-acetyl)-2-epimerase/N-acetylmannosamine kinase)
- HSD17B4 (hydroxysteroid 17-beta dehydrogenase 4)
- HSPG2 (heparan sulfate proteoglycan 2)
- IFT172 (intraflagellar transport 172)
- IFT43 (intraflagellar transport 43)
- IFT81 (intraflagellar transport 81)
- KIAA0586 (KIAA0586)
- KIAA0753 (KIAA0753)
- MATN3 (matrilin 3)
- MTOR (mechanistic target of rapamycin kinase)
- MUSK (muscle associated receptor tyrosine kinase)
- PIK3C2A (phosphatidylinositol-4-phosphate 3-kinase catalytic subunit type 2 alpha)
- SLC10A7 (solute carrier family 10 member 7)
- SLC26A2 (solute carrier family 26 member 2)
- SNRPB (small nuclear ribonucleoprotein polypeptides B and B1)
- SOX9 (SRY-box transcription factor 9)
- TAPT1 (transmembrane anterior posterior transformation 1)
- TRIP11 (thyroid hormone receptor interactor 11)
- WDR19 (WD repeat domain 19)

Set: Thoracic Hypoplasia
Link: https://www.disgenet.org/browser/0/1/0/C1837482
